guanylpirenzepine
Homo sapiens, Probes & Drugs

Targets (4):
- CHRM1 (cholinergic receptor muscarinic 1): antagonist; biochemical pActivity 7.45
- CHRM2 (cholinergic receptor muscarinic 2): antagonist; biochemical pActivity 5.3
- CHRM3 (cholinergic receptor muscarinic 3): antagonist; biochemical pActivity 6.2
- CHRM4 (cholinergic receptor muscarinic 4): antagonist; biochemical pActivity 6.2
